Organism: Homo sapiens
Source: miEAA, NPInter mature

microRNAs (18):
- hsa-miR-126-3p
- hsa-miR-133a-3p
- hsa-miR-133b
- hsa-miR-15a-3p
- hsa-miR-1972
- hsa-miR-21-3p
- hsa-miR-219a-1-3p
- hsa-miR-27b-3p
- hsa-miR-30a-3p
- hsa-miR-30b-3p
- hsa-miR-30c-1-3p
- hsa-miR-30d-3p
- hsa-miR-30e-3p
- hsa-miR-3198
- hsa-miR-377-3p
- hsa-miR-4327
- hsa-miR-590-3p
- hsa-miR-627-5p

microRNA set: CNKSR2
